Gene set: HP_PIEZOGENIC_PEDAL_PAPULES
Species: Homo sapiens
Database: MSigDB 2026.2.Hs, Human Phenotype Ontology
Description: Piezogenic pedal papules. Flesh-colored or yellowish papules, 2 mm or larger, that are responses to internal mechanical pressure and weakness in the connective tissue in the dermis, appear commonly over the medial aspect of the heel, but in some cases on the wrists. They are thought to represent herniations of adipose tissue through the plantar fascia retinaculum. []
Exact source: HP:0025509

Members (7):
- AEBP1 (AE binding protein 1)
- CCDC91 (coiled-coil domain containing 91)
- COL5A1 (collagen type V alpha 1 chain)
- COL1A1 (collagen type I alpha 1 chain)
- COL5A2 (collagen type V alpha 2 chain)
- THBS2 (thrombospondin 2)
- TNXB (tenascin XB)
